Gene set: PMC5993156-mmc4.xlsx-Supp Table3 Buffalo Down liver-Supplemental Table 3 Read Counts And Q-Values Of MEI Impacted Genes With Reduced Expression In Liver In River Buffalo
Species: Homo sapiens
Database: Enrichr library Rummagene signatures
Study: PMC5993156
Set type: gene sets mined from supplementary tables of open-access papers
Resource: https://rummagene.com/

Labelled down (33):
- ALB (albumin)
- ALDH1A1 (aldehyde dehydrogenase 1 family member A1)
- CCNG1 (cyclin G1)
- CENPQ (centromere protein Q)
- CHIA (chitinase acidic)
- DNAJC10 (DnaJ heat shock protein family (Hsp40) member C10)
- EIF4B (eukaryotic translation initiation factor 4B)
- EPHX2 (epoxide hydrolase 2)
- FGFR2 (fibroblast growth factor receptor 2)
- GLO1 (glyoxalase I)
- GLOD4 (glyoxalase domain containing 4)
- GOLIM4 (golgi integral membrane protein 4)
- H3-3A (H3.3 histone A)
- H3-5 (H3.5 histone)
- IARS2 (isoleucyl-tRNA synthetase 2, mitochondrial)
- KLHL13 (kelch like family member 13)
- LGR4 (leucine rich repeat containing G protein-coupled receptor 4)
- MMGT1 (membrane magnesium transporter 1)
- MTX2 (metaxin 2)
- NBN (nibrin)
- NDFIP1 (Nedd4 family interacting protein 1)
- PHLDB2 (pleckstrin homology like domain family B member 2)
- PPA2 (inorganic pyrophosphatase 2)
- PPP4R2 (protein phosphatase 4 regulatory subunit 2)
- PRDX6 (peroxiredoxin 6)
- PRRG4 (proline rich and Gla domain 4)
- PTGR1 (prostaglandin reductase 1)
- PUS7L (pseudouridine synthase 7 like)
- SESN3 (sestrin 3)
- STAP1 (signal transducing adaptor family member 1)
- TBC1D30 (TBC1 domain family member 30)
- TDG (thymine DNA glycosylase)
- YME1L1 (YME1 like 1 ATPase)
